Organism: Candida albicans SC5314
Source: Gene Ontology annotations
Aspect: molecular function
Evidence codes: IBA biological aspect of ancestor; IGI genetic interaction

Genes annotated directly (1):
- UGP1: enables, IGI with SGD:S000001518 PMID:20949076; IBA

GO term: UTP:glucose-1-phosphate uridylyltransferase activity
Catalysis of the reaction: alpha-D-glucose 1-phosphate + UTP = diphosphate + UDP-D-glucose.
Identifier: GO:0003983
Parent terms: is a UTP-monosaccharide-1-phosphate uridylyltransferase activity
